Organism: Homo sapiens
Source: Probes & Drugs

Targets (4):
- OPRD1 (opioid receptor delta 1): cellular pActivity 5.53
- OPRK1 (opioid receptor kappa 1): cellular pActivity 7.07
- OPRL1 (opioid related nociceptin receptor 1): cellular pActivity 8.17
- OPRM1 (opioid receptor mu 1): cellular pActivity 7.09

Compound: PD090627
